# PMC2952191__F2

Organism: Homo sapiens
Source: Harmonizome dataset PFOCR Pathway Figure Associations 2023
Set type: pathway

mTOR signaling pathway (Pathway Figure Optical Character Recognition, )

Genes (9):
DEPTOR, EIF4E, ELF3, MTOR, PDK1, PTEN, RHEB, TSC1, TSC2

Study: PMC2952191
Link: https://pfocr.wikipathways.org/figures/PMC2952191__F2.html
